peptidyl-lysine oxidation
Xenopus laevis, Gene Ontology annotations

The oxidation of the terminal amino-methylene groups of peptidyl-L-lysine or peptidyl-5-hydroxy-L-lysine to aldehyde groups to form allysine or hydroxyallysine residues, respectively; these are intermediates in the formation of covalent cross-links between adjacent polypeptide chains in proteins such as collagens.

Identifier: GO:0018057
Parent terms: is a protein oxidation; is a peptidyl-lysine modification
Aspect: biological process
Evidence codes: ISS sequence or structural similarity

Genes annotated directly (1):
- loxl2.L (lysyl oxidase like 2 L homeolog): acts upstream of or within, ISS
